# Differential Genes In Blood

Organism: Homo sapiens
Source: Enrichr library Enrichr Users Contributed Lists 2020
Set type: gene lists contributed by users
Resource: https://maayanlab.cloud/Enrichr

Genes (365):
ACOT7 ACSF3 ADCY7 ADGRG5 ADHFE1 AFAP1L2 AIFM2 ANKEF1 APOBEC3B APOBEC3D APOBEC3F APOBEC3G APOBEC3H AREG ARF3 ARHGAP9 ARHGEF5 ASB13 ASF1B ATP13A2 ATP2B3 ATP6V0E2 ATP6V1H ATPAF1 BATF
BATF3 BCAN BCL2A1 BCL9 BEX1 BEX2 BFSP1 BMI1 BTN1A1 CA13 CA3 CALCRL CALHM2 CAPZB CBR1 CCDC102A CCDC137 CCDC167 CCDC175 CCL22 CCND3 CD300A CD37 CD52 CD79B
CDC25B CDCA4 CDCP1 CDK11A CDK11B CEACAM21 CFAP263 CHAF1B CIART CKLF CLCN5 CLEC5A CLIC6 CLIP4 CMC2 CMTM1 CMTM4 CMTM5 CMTR1 COMMD3-BMI1 COMMD7 CPT1B CRYGD CSH1 CSH2
CSHL1 CSTB CSTF2 CTAGE1 CTAGE15 CTAGE4 CTAGE6 CTAGE8 CTAGE9 CYB561 CYP2U1 CYTH4 DANCR DAXX DCSTAMP DDI2 DDIT4 DDX11 DDX11L8 DDX12P DEF6 DENND6B DNAJA3 DNAJC4 DNAJC8
DNTTIP1 DOCK1 DPM2 E2F5 ECHS1 EGFEM1P ELOF1 ENOX1 ENPP5 ERCC1 ERICH3 ESPL1 EWSR1 EXOC3L4 FAM221A FAM53B FARP2 FBXW4 FEN1 FERMT3 FNDC3B FNDC7 FREM3 GALNT12 GAS6
GCLM GDAP1 GH1 GH2 GINS3 GLTP GRAP GRAPL GSAP GSPT2 GTF3C5 HCLS1 HEXIM1 HIGD1A HINT2 HIRIP3 HIVEP3 HLX HOPX HTR1F HTR7 ID1 IGF2BP3 IL10 IL2RA
INHBE INPP4B INTS3 IQCJ-SCHIP1 KANK4 KCNAB2 KCNE2 KCNE5 KCNMB1 KHDC1 KHDC1L KIF4A KIF4B KIR2DL1 KIR2DL2 KIR2DL3 KIR2DL4 KIR2DL5A KIR2DL5B KIR2DP1 KIR2DS1 KIR2DS2 KIR2DS3 KIR2DS4 KIR2DS5
KIR3DL1 KIR3DL2 KIR3DL3 KIR3DP1 KIR3DS1 KLRG1 KRI1 LAP3 LDLRAP1 LGALS1 LMNTD2 LPCAT3 LRBA LRRC1 LRRC27 LSP1 LTB4R LY6G6D LYRM9 LYST MAEL MAN1C1 MAP4K1 MAP9 MCM2
MED20 MESP2 MFHAS1 MIA2 MICU3 MLF1 MMAA MMACHC MMD MMP7 MRPL16 MRPL46 MRPL49 MRPS21 MTCH1 MYCBP MYH15 MYLK MYOM1 NAA40 NABP2 NCALD NCR3 NDUFA8 NEXN
NIPA1 NUP210 OAS3 OLFML2A OPTN OR56B2 P4HB PARP10 PARP3 PASK PCGF5 PDCD2L PDE4DIP PDLIM2 PDLIM7 PEA15 PEF1 PEX11B PHLDB3 PKN1 PLA2G4A PLCB4 PLEKHA6 PNPLA6 PODXL2
POU5F2 PRCC PRDM16 PRR33 PRR7 PRRT4 PRSS1 PRSS2 PRSS3 PRSS3P2 PSMB10 PSMB8 PTP4A3 PTPN1 PUSL1 RAB32 RAB34 RAB3A RAD54L RASEF RASL10B RBM11 RFC5 RGS14 RHOBTB2
RHOBTB3 RHOC RHOF RNF144B RNF8 ROBO3 ROPN1L RPP25 RPP30 RSPO2 SASH3 SCAMP2 SCHIP1 SDHA SEMA4D SERPINE3 SERPINI1 SFXN1 SH3BGRL3 SH3GLB2 SH3TC1 SIGMAR1 SIK1 SIPA1 SLC12A8
SLC22A16 SLC24A3 SLC25A45 SLC39A11 SLC48A1 SLC50A1 SLC7A11 SLCO4A1 SMPDL3B SNRNP40 SOCS1 SPAG6 SPATA9 SPINK2 SRC SRP14 SSBP4 ST6GALNAC4 ST6GALNAC6 SVIP SYK SYP SYTL4 TAPBPL TBX1
TCF15 TDH TEX261 TFEB TIMM10 TINF2 TK2 TMEM106C TMEM109 TMEM200A TNNT3 TPD52 TREML2 TRIM44 TRIM9 TRMT11 TTC22 TTC23L TUBG2 UBE2Q1 UBL7 ULBP1 ULBP2 ULBP3 UNC93B1
UROD UST VASH1 VAV1 VWA5A WASF2 WDFY4 WDR74 ZBTB38 ZFP90 ZFYVE19 ZMIZ1 ZNF296 ZNF385A ZNF511
